# proline dehydrogenase activity

Organism: Dictyostelium discoideum
Source: Gene Ontology annotations
Aspect: molecular function
Evidence codes: IBA biological aspect of ancestor; IEA electronic annotation; ISS sequence or structural similarity

Catalysis of the reaction: L-proline + a quinone = (S)-1-pyrroline-5-carboxylate + a quinol + H+.

Genes annotated directly (1):
- DDB_G0275669 (hypothetical protein): enables, IEA; ISS; IBA

Identifier: GO:0004657
Synonyms: proline oxidase activity
Parent terms: is a oxidoreductase activity, acting on the CH-NH group of donors, quinone or similar compound as acceptor
